Organism: Schizosaccharomyces pombe
Source: PomBase single-locus phenotype annotations

Genes whose perturbation gives this phenotype (26):
- smb1 (Sm snRNP core protein Smb1): smb1delta (deletion, microscopy) PMID:23697806
- vrg4 (GDP-mannose transporter Vrg4): vrg4delta (deletion, microscopy) PMID:23697806
- rrp1402 (ribosome biogenesis protein Rrp14-C): rrp1402delta (deletion, microscopy) PMID:23697806
- rho1 (Rho family GTPase Rho1): rho1+ (wild_type, Knockdown, microscopy) PMID:15546915
- tad2 (tRNA specific adenosine-34 deaminase subunit Tad2): tad2delta (deletion, microscopy) PMID:23697806
- rpr2 (RNase P subunit Rpr2): rpr2delta (deletion, microscopy) PMID:23697806
- cdc25 (protein tyrosine phosphatase Cdc25): cdc25-d1 (fusion_or_chimera, Not assayed or wild type, microscopy) PMID:10462529
- arh1 (mitochondrial): arh1delta (deletion, microscopy) PMID:23697806
- mip1 (WD repeat-containing protein): mip1-310 (unknown, Not assayed or wild type, microscopy) PMID:10648609; mip1-15 (partial_amino_acid_deletion, Knockdown, microscopy) PMID:10648609
- ypt5 (GTPase Ypt5): ypt5delta (deletion, microscopy) PMID:8374169
- sen54 (tRNA-splicing endonuclease subunit Sen54): sen54delta (deletion, microscopy) PMID:23697806
- asa1 (ASTRA-associated protein 1 Asa1): asa1delta (deletion, microscopy) PMID:23697806
- sen34 (tRNA-splicing endonuclease catalytic subunit Sen34): sen34delta (deletion, microscopy) PMID:23697806
- pop23 (Rnase P/MRP subunit): pop23delta (deletion, microscopy) PMID:23697806
- pop4 (Rnase P/MRP subunit): pop4delta (deletion, microscopy) PMID:23697806
- rgf3 (RhoGEF for Rho1, Rgf3): rgf3+ (wild_type, Knockdown, microscopy) PMID:15546915
- cab4 (cytidylyltransferase): cab4delta (deletion, microscopy) PMID:23697806
- tti1 (TTT co-chaperone complex, armadillo-type fold subunit Tti1): tti1delta (deletion, microscopy) PMID:23697806
- pop7 (Rnase P/MRP subunit Pop7): pop7delta (deletion, microscopy) PMID:23697806
- tad3 (tRNA-specific adenosine deaminase subunit Tad3): tad3delta (deletion, microscopy) PMID:23697806
- pmo25 (mo25 family protein Pmo25): pmo25delta (deletion, microscopy) PMID:23697806
- pop5 (Rnase P/MRP subunit Pop5): pop5delta (deletion, microscopy) PMID:23697806
- trm7 (tRNA 2'-O-ribose methyltransferase): trm7delta (deletion, microscopy) PMID:23697806
- its8 (pig-N family GPI synthesis protein): its8delta (deletion, microscopy) PMID:23697806
- cig1 (G1/S-specific B-type cyclin Cig1): cig1-delta101 (partial_amino_acid_deletion, Overexpression, microscopy) PMID:1829983
- tor2 (TORC1 serine/threonine protein kinase Tor2): tor2-19 (amino_acid_mutation, Not assayed or wild type, microscopy) PMID:17121544; tor2+ (wild_type, Knockdown, microscopy) PMID:17179073; tor2-13 (amino_acid_mutation, Not assayed or wild type, microscopy) PMID:17121544; 1 more

Further genes annotated to more specific terms (6):
cdc2, grx4, nup211, pol1, rad3, rna14

Phenotype: inviable small vegetative cell
A cell morphology phenotype in which a vegetative cell is inviable and has an abnormally low volume.
Identifier: FYPO:0000951
Synonyms: lethal; small vegetative cell; small inviable cell during vegetative growth; small inviable vegetative cell
Parent terms: is a small vegetative cell; is a inviable vegetative cell
Child terms with annotated genes: cut, small cell (3); inviable small tapered vegetative cell (1); inviable after spore germination, without cell division, small cell (2)
